Organism: Mus musculus
Source: Mouse Genome Informatics, Mammalian Phenotype annotations of single-gene genotypes

Genes whose perturbation gives this phenotype (1):
- Plod2 (procollagen lysine, 2-oxoglutarate 5-dioxygenase 2): Plod2<tm1.1Krako>/Plod2<tm1.1Krako> PMID:39088537

Phenotype: abnormal patellar ligament morphology
any structural anomaly of the central portion of the common tendon of the quadriceps femoris; it is attached to the apex of the patella and to the lower part of the tubercle of the tibia; it is sometimes called the patellar tendon as it is a continuation of the quadriceps tendon
Identifier: MP:0030800
Synonyms: abnormal ligamentum patellae morphology
Parent terms: is a abnormal ligament morphology
